Module: C-MYC transcriptional network (M4.12)
Species: Homo sapiens
Database: Blood transcription modules (Li and others, 2014)

Genes (12):
- BCAT1 (branched chain amino acid transaminase 1)
- BIRC5 (baculoviral IAP repeat containing 5)
- CCNB1 (cyclin B1)
- CDCA7 (cell division cycle associated 7)
- CENPA (centromere protein A)
- CKS2 (CDC28 protein kinase regulatory subunit 2)
- HMGA1 (high mobility group AT-hook 1)
- KIF11 (kinesin family member 11)
- MCM6 (minichromosome maintenance complex component 6)
- NME1 (NME/NM23 nucleoside diphosphate kinase 1)
- TK1 (thymidine kinase 1)
- TOP2A (DNA topoisomerase II alpha)
